Disease: infantile hypercalcemia 1
Species: Xenopus tropicalis
Database: Alliance of Genome Resources disease annotations
Description: A hypercalcemia that has material basis in homozygous or compound heterozygous mutation in the CYP24A1 gene on chromosome 20q13.
Identifier: DOID:0061136
Synonyms: HCINF1; Idiopathic Hypercalcemia of Infancy
Parent terms: is a autosomal recessive disease; is a inherited metabolic disorder; is a Infantile Hypercalcemia
Evidence codes: IEA electronic annotation

Associated genes (1):
- cyp24a1 (cytochrome P450 family 24 subfamily A member 1): implicated via orthology, IEA based on CYP24A1 (Hsa)
